pdia6
Homo sapiens, Harmonizome dataset GeneRIF Biological Term Annotations

protein disulfide isomerase family A, member 6. Protein disulfide isomerases (EC 5.3.4.1), such as PDIA6, are endoplasmic reticulum (ER) resident proteins that catalyze formation, reduction, and isomerization of disulfide bonds in proteins and are thought to play a role in folding of disulfide-bonded proteins (Hayano and Kikuchi, 1995 [PubMed 7590364]).[supplied by OMIM, Mar 2008] (NCBI Entrez Gene Database, 10130)

Set type: biological term
Association: gene-biological term associations from literature-supported statements describing functions of genes
Measurement: association by literature curation

Genes (4):
PDIA6 PDIA4 MICA TXNIP
